intrahepatic cholestasis of pregnancy 1
Xenopus tropicalis, Alliance of Genome Resources disease annotations

An intrahepatic cholestasis of pregnancy characterized by autosomal dominant inheritance that has material basis in mutation in the ATP8B1 gene on chromosome 18q21.

Identifier: DOID:0070228
Synonyms: ICP1; pregnancy related cholestasis 1
Parent terms: is a autosomal dominant disease; is a intrahepatic cholestasis of pregnancy
Evidence codes: IEA electronic annotation

Associated genes (1):
- atp8b1 (ATPase phospholipid transporting 8B1): implicated via orthology, IEA based on ATP8B1 (Hsa)
